microRNA set: GO0043552 positive regulation of phosphatidylinositol 3 kinase activity
Species: Mus musculus
Database: miEAA, miRWalk GO mature

microRNAs (23):
- mmu-miR-9-5p
- mmu-miR-149-5p
- mmu-miR-301b-3p
- mmu-miR-31-5p
- mmu-miR-200a-3p
- mmu-miR-340-5p
- mmu-miR-223-3p
- mmu-miR-17-5p
- mmu-miR-181a-5p
- mmu-miR-124-3p
- mmu-miR-150-5p
- mmu-miR-219a-5p
- mmu-miR-200c-3p
- mmu-miR-429-3p
- mmu-miR-34b-5p
- mmu-miR-7b-5p
- mmu-let-7b-5p
- mmu-miR-1a-3p
- mmu-miR-133a-3p
- mmu-miR-362-5p
- mmu-miR-200b-3p
- mmu-miR-758-3p
- mmu-miR-145a-5p
